Disease: Partial agenesis of corpus callosum
Species: Homo sapiens
Database: DisGeNET, all sources
UMLS: C0431368
Class: Congenital Abnormality

Score 0.3 or more (2):
L1CAM, PQBP1

Score 0.1 to 0.3 (33):
- GLI2 (GLI family zinc finger 2)
- GPSM2 (G protein signaling modulator 2)
- CENPE (centromere protein E)
- DHCR24 (24-dehydrocholesterol reductase)
- ERCC2 (ERCC excision repair 2, TFIIH core complex helicase subunit)
- ERCC3 (ERCC excision repair 3, TFIIH core complex helicase subunit)
- GTF2E2 (general transcription factor IIE subunit 2)
- LRP2 (LDL receptor related protein 2)
- DPF2 (double PHD fingers 2)
- SMARCA4 (SWI/SNF related BAF chromatin remodeling complex subunit ATPase 4)
- SMARCB1 (SWI/SNF related BAF chromatin remodeling complex subunit B1)
- SMARCC2 (SWI/SNF related BAF chromatin remodeling complex subunit C2)
- SMARCE1 (SWI/SNF related BAF chromatin remodeling complex subunit E1)
- SOX4 (SRY-box transcription factor 4)
- SOX11 (SRY-box transcription factor 11)
- RNF113A (ring finger protein 113A)
- PDHX (pyruvate dehydrogenase complex component X)
- ARID1A (AT-rich interaction domain 1A)
- MED12 (mediator complex subunit 12)
- KATNB1 (katanin regulatory subunit B1)
- TUBB3 (tubulin beta 3 class III)
- WDR4 (WDR4 tRNA N7-guanosine methyltransferase non-catalytic subunit)
- OSTM1 (osteoclastogenesis associated transmembrane protein 1)
- TMEM260 (transmembrane protein 260)
- FRMD4A (FERM domain containing 4A)
- ARID1B (AT-rich interaction domain 1B)
- SLC25A19 (solute carrier family 25 member 19)
- NSD1 (nuclear receptor binding SET domain protein 1)
- MPLKIP (M-phase specific PLK1 interacting protein)
- AMER1 (APC membrane recruitment protein 1)
- ARID2 (AT-rich interaction domain 2)
- GTF2H5 (general transcription factor IIH subunit 5)
- CRPPA (CDP-L-ribitol pyrophosphorylase A)

Score below 0.1, mostly text-mined (3):
NFIX, SATB2, RNU4ATAC
